# Ziprasidone CTD 00003186

Organism: Homo sapiens
Source: Enrichr library DSigDB
Set type: genes related to a drug: targets, kinase assay hits, perturbation signatures and literature links
Resource: http://tanlab.ucdenver.edu/DSigDB/DSigDBv1.0/

Genes (18):
- AHR (aryl hydrocarbon receptor)
- AR (androgen receptor)
- DRD1 (dopamine receptor D1)
- DRD2 (dopamine receptor D2)
- EHMT2 (euchromatic histone lysine methyltransferase 2)
- HMGCR (3-hydroxy-3-methylglutaryl-CoA reductase)
- HMGCS1 (3-hydroxy-3-methylglutaryl-CoA synthase 1)
- HTR1A (5-hydroxytryptamine receptor 1A)
- HTR1B (5-hydroxytryptamine receptor 1B)
- HTR1D (5-hydroxytryptamine receptor 1D)
- HTR1E (5-hydroxytryptamine receptor 1E)
- HTR2A (5-hydroxytryptamine receptor 2A)
- HTR2C (5-hydroxytryptamine receptor 2C)
- HTR7 (5-hydroxytryptamine receptor 7)
- NR3C1 (nuclear receptor subfamily 3 group C member 1)
- SC5D (sterol-C5-desaturase)
- SOX17 (SRY-box transcription factor 17)
- TDP1 (tyrosyl-DNA phosphodiesterase 1)
